# ELF1 (E74 like ETS transcription factor 1) (part 1 of 9)

Organism: Homo sapiens
Source: GTRD 20.06
Method: at least one ChIP-seq meta-cluster of the factor in the promoter, -1000 to +100 bp from the transcription start site

Bound genes (23172):
A1BG, A1BG-AS1, A1CF, A2M, A2M-AS1, A2ML1, A3GALT2, AAAS, AACS, AADACL4, AADACP1, AADAT, AAGAB, AAK1, AAMDC, AAMP, AANAT, AAR2, AARD, AARS1, AARS2, AARSD1, AASDH, AASDHPPT, AASS,
AATBC, AATF, ABALON, ABAT, ABCA1, ABCA10, ABCA11P, ABCA15P, ABCA17P, ABCA2, ABCA3, ABCA4, ABCA5, ABCA6, ABCA7, ABCA8, ABCB1, ABCB10, ABCB11, ABCB4, ABCB6, ABCB7, ABCB8, ABCB9, ABCC1,
ABCC10, ABCC11, ABCC12, ABCC13, ABCC2, ABCC3, ABCC4, ABCC5, ABCC5-AS1, ABCC8, ABCC9, ABCD1, ABCD2, ABCD3, ABCD4, ABCE1, ABCF1, ABCF2, ABCF3, ABCG1, ABCG2, ABCG4, ABCG5, ABHD1, ABHD10,
ABHD11, ABHD12, ABHD12B, ABHD13, ABHD14A, ABHD14A-ACY1, ABHD14B, ABHD15, ABHD16A, ABHD17A, ABHD17B, ABHD17C, ABHD18, ABHD2, ABHD3, ABHD4, ABHD5, ABHD6, ABHD8, ABI1, ABI2, ABI3, ABI3BP, ABITRAM, ABL1,
ABL2, ABLIM1, ABLIM2, ABLIM3, ABO, ABR, ABRACL, ABRAXAS1, ABRAXAS2, ABT1, ABTB1, ABTB2, ABTB3, AC000035.1, AC000068.2, AC000403.1, AC001226.1, AC002091.1, AC002094.4, AC002128.1, AC002128.2, AC002310.2, AC002310.4, AC002368.1, AC002456.1,
AC002470.1, AC003070.1, AC003101.2, AC003102.1, AC003685.1, AC003965.2, AC003986.2, AC003988.1, AC003991.1, AC004053.1, AC004054.1, AC004080.4, AC004156.1, AC004160.1, AC004223.2, AC004233.1, AC004233.2, AC004233.3, AC004241.4, AC004263.1, AC004492.1, AC004528.1, AC004584.1, AC004597.1, AC004691.1,
AC004702.1, AC004706.1, AC004771.3, AC004771.4, AC004803.1, AC004825.2, AC004832.4, AC004839.2, AC004852.2, AC004854.2, AC004882.2, AC004895.1, AC004908.2, AC004975.2, AC005013.1, AC005224.1, AC005225.2, AC005229.4, AC005256.1, AC005261.3, AC005280.1, AC005288.1, AC005304.1, AC005323.1, AC005329.2,
AC005332.1, AC005332.4, AC005342.1, AC005342.2, AC005379.1, AC005381.1, AC005387.2, AC005480.1, AC005486.1, AC005519.1, AC005520.3, AC005523.1, AC005537.1, AC005540.1, AC005597.1, AC005606.2, AC005614.1, AC005618.1, AC005618.2, AC005618.3, AC005625.1, AC005632.3, AC005696.1, AC005726.2, AC005736.2,
AC005746.1, AC005746.2, AC005757.1, AC005759.1, AC005779.2, AC005785.1, AC005786.2, AC005828.5, AC005920.1, AC005920.2, AC005921.2, AC005954.2, AC005972.1, AC005972.3, AC006026.3, AC006058.3, AC006076.1, AC006115.1, AC006146.1, AC006157.1, AC006159.2, AC006206.1, AC006213.2, AC006238.1, AC006288.1,
AC006299.1, AC006372.2, AC006435.3, AC006441.3, AC006449.2, AC006449.6, AC006480.2, AC006483.2, AC006487.2, AC006504.7, AC006538.1, AC006581.2, AC006960.3, AC007029.1, AC007114.2, AC007220.1, AC007228.1, AC007250.1, AC007292.2, AC007349.3, AC007375.3, AC007384.1, AC007405.2, AC007405.3, AC007406.1,
AC007463.1, AC007496.1, AC007513.1, AC007563.2, AC007601.2, AC007603.1, AC007619.1, AC007637.1, AC007655.1, AC007656.2, AC007663.3, AC007663.4, AC007686.3, AC007834.1, AC007849.1, AC007879.2, AC007881.2, AC007881.3, AC007922.1, AC007923.4, AC007950.2, AC007952.4, AC007991.2, AC007991.3, AC007996.1,
AC008060.2, AC008115.1, AC008115.3, AC008269.1, AC008280.3, AC008403.3, AC008406.3, AC008438.2, AC008440.3, AC008443.3, AC008443.4, AC008456.1, AC008494.3, AC008507.2, AC008543.5, AC008569.1, AC008572.1, AC008592.2, AC008608.2, AC008622.2, AC008641.1, AC008655.2, AC008663.1, AC008667.1, AC008667.3,
AC008667.4, AC008676.1, AC008686.1, AC008705.2, AC008734.2, AC008735.2, AC008735.4, AC008736.2, AC008737.1, AC008738.1, AC008738.3, AC008738.7, AC008750.5, AC008760.2, AC008763.1, AC008764.6, AC008764.7, AC008799.2, AC008825.1, AC008875.1, AC008878.4, AC008894.1, AC008897.2, AC008897.3, AC008906.1,
AC009041.1, AC009041.3, AC009061.1, AC009063.3, AC009065.1, AC009065.7, AC009086.2, AC009088.3, AC009097.2, AC009097.4, AC009102.2, AC009107.1, AC009118.2, AC009126.1, AC009133.2, AC009133.3, AC009133.4, AC009154.1, AC009163.7, AC009242.1, AC009309.1, AC009403.2, AC009407.1, AC009487.1, AC009487.3,
AC009495.1, AC009495.3, AC009509.2, AC009511.2, AC009522.1, AC009560.1, AC009570.1, AC009630.2, AC009720.1, AC009806.1, AC009812.1, AC009831.1, AC009950.1, AC009961.1, AC010082.1, AC010198.1, AC010201.1, AC010223.1, AC010261.1, AC010271.2, AC010273.3, AC010280.3, AC010300.1, AC010319.3, AC010319.5,
AC010325.2, AC010327.5, AC010328.1, AC010333.3, AC010335.1, AC010336.1, AC010336.2, AC010336.3, AC010445.1, AC010463.3, AC010487.3, AC010504.1, AC010519.1, AC010536.2, AC010542.2, AC010547.2, AC010654.1, AC010719.1, AC010735.2, AC010745.3, AC010761.2, AC010761.5, AC010761.6, AC010883.1, AC010894.3,
AC010913.1, AC010969.2, AC010973.2, AC010976.1, AC010980.1, AC010997.2, AC010997.3, AC010997.5, AC011005.4, AC011330.2, AC011363.1, AC011373.1, AC011374.1, AC011445.2, AC011450.1, AC011451.1, AC011455.1, AC011461.1, AC011466.1, AC011466.3, AC011468.5, AC011471.2, AC011474.2, AC011481.1, AC011484.1,
AC011491.3, AC011498.1, AC011498.2, AC011500.3, AC011509.2, AC011511.3, AC011516.1, AC011586.1, AC011676.4, AC011726.3, AC011731.1, AC011773.1, AC011815.1, AC011815.2, AC011840.3, AC011998.3, AC012073.1, AC012150.1, AC012186.2, AC012213.2, AC012306.2, AC012313.7, AC012313.9, AC012317.1, AC012321.1,
AC012358.3, AC012360.2, AC012363.1, AC012366.1, AC012368.1, AC012435.3, AC012456.2, AC012485.1, AC012506.2, AC012506.3, AC012508.1, AC012508.2, AC012531.1, AC012615.1, AC012615.5, AC012640.1, AC012676.1, AC012676.3, AC013356.3, AC013394.1, AC013451.2, AC013472.2, AC013480.1, AC013546.1, AC013549.3,
AC013565.3, AC013640.1, AC013726.1, AC013731.1, AC015660.3, AC015712.1, AC015726.2, AC015795.1, AC015802.4, AC015802.5, AC015813.1, AC015813.4, AC015819.2, AC015845.2, AC015849.2, AC015853.2, AC015871.4, AC015911.2, AC015911.3, AC015912.1, AC015912.3, AC015922.3, AC015936.2, AC016027.1, AC016257.1,
AC016396.1, AC016405.1, AC016405.2, AC016526.4, AC016700.3, AC016737.2, AC016738.1, AC016745.2, AC016773.1, AC016831.1, AC016876.3, AC016877.3, AC016949.1, AC017053.1, AC017083.1, AC017100.1, AC017104.1, AC017116.1, AC018358.1, AC018521.3, AC018521.7, AC018553.1, AC018553.2, AC018558.2, AC018653.1,
AC018653.3, AC018690.1, AC018730.1, AC018755.1, AC018761.2, AC018761.3, AC018766.1, AC018926.2, AC019131.1, AC019193.2, AC019197.1, AC019254.1, AC019254.2, AC019257.2, AC019349.1, AC020551.1, AC020558.1, AC020612.3, AC020656.1, AC020658.5, AC020659.2, AC020718.1, AC020743.2, AC020765.2, AC020891.1,
AC020891.2, AC020900.1, AC020910.5, AC020917.2, AC020922.4, AC020931.1, AC020978.4, AC021016.3, AC021188.1, AC021242.3, AC021422.1, AC021491.1, AC021491.3, AC021549.1, AC021594.2, AC021678.2, AC021739.2, AC021860.1, AC022007.1, AC022098.2, AC022098.4, AC022113.1, AC022144.1, AC022146.2, AC022150.2,
AC022154.1, AC022182.1, AC022188.1, AC022201.2, AC022364.1, AC022509.3, AC022509.4, AC022613.2, AC022726.2, AC022784.3, AC022784.6, AC022874.1, AC022915.3, AC022916.1, AC023034.2, AC023128.1, AC023137.1, AC023302.1, AC023347.1, AC023389.1, AC023442.3, AC023509.3, AC023790.2, AC023794.5, AC023906.3,
AC024267.3, AC024267.6, AC024361.3, AC024560.1, AC024575.1, AC024610.2, AC024651.2, AC024909.1, AC025031.4, AC025048.1, AC025154.1, AC025165.4, AC025257.1, AC025262.1, AC025278.1, AC025287.2, AC025370.1, AC025437.3, AC025442.1, AC025575.1, AC025580.3, AC025754.1, AC025766.1, AC026124.2, AC026191.1,
AC026202.2, AC026202.3, AC026336.2, AC026367.2, AC026414.1, AC026458.2, AC026469.1, AC026471.1, AC026471.3, AC026471.4, AC026471.5, AC026585.1, AC026691.1, AC026765.2, AC026770.1, AC026785.3, AC026803.2, AC027031.2, AC027243.1, AC027243.2, AC027277.2, AC027307.1, AC027307.3, AC027449.1, AC027601.3,
AC027601.4, AC027644.3, AC027682.4, AC027682.6, AC027763.2, AC027801.1, AC027801.4, AC027808.2, AC034102.3, AC034102.6, AC034114.2, AC036176.3, AC040174.1, AC040914.1, AC040934.1, AC044802.2, AC044849.1, AC048341.2, AC048383.1, AC048387.1, AC051619.4, AC051619.6, AC051619.7, AC051619.8, AC051649.1,
AC053503.5, AC055717.2, AC060234.3, AC061975.1, AC063976.1, AC063977.6, AC064801.1, AC064807.3, AC064836.3, AC067750.1, AC067817.1, AC067930.1, AC067930.3, AC067956.1, AC068025.1, AC068189.1, AC068196.1, AC068205.1, AC068205.2, AC068385.1, AC068389.2, AC068418.1, AC068473.5, AC068580.1, AC068672.1,
AC068675.1, AC068724.1, AC068790.6, AC068831.6, AC068880.3, AC068898.1, AC068987.1, AC068987.2, AC068987.3, AC069148.1, AC069185.1, AC069209.1, AC069213.1, AC069437.1, AC069503.1, AC069503.3, AC073046.1, AC073050.1, AC073094.1, AC073263.2, AC073283.2, AC073314.1, AC073326.1, AC073389.1, AC073508.3,
AC073842.2, AC073896.4, AC073957.1, AC073957.2, AC074032.1, AC074044.1, AC074050.2, AC074099.1, AC074135.1, AC074194.1, AC074212.1, AC074286.1, AC074327.1, AC074389.3, AC076968.1, AC078789.1, AC078795.3, AC078802.1, AC078842.1, AC078846.1, AC078909.1, AC078922.1, AC078929.1, AC079148.1, AC079171.1,
AC079174.1, AC079305.1, AC079305.3, AC079313.2, AC079336.1, AC079352.1, AC079385.3, AC079414.1, AC079447.1, AC079610.1, AC079790.1, AC079793.1, AC079801.1, AC079834.2, AC079949.1, AC079949.2, AC080011.1, AC080013.5, AC080075.1, AC080078.1, AC080129.1, AC080188.1, AC083801.2, AC083836.1, AC083841.3,
AC083843.2, AC083880.1, AC083900.1, AC084018.1, AC084018.2, AC084082.1, AC084116.1, AC084125.1, AC084125.3, AC084346.1, AC084809.1, AC084864.1, AC084871.1, AC087164.1, AC087222.1, AC087239.1, AC087242.1, AC087273.1, AC087280.2, AC087289.2, AC087289.5, AC087388.1, AC087392.5, AC087439.1, AC087477.5,
AC087501.3, AC087518.1, AC087521.3, AC087623.2, AC087749.2, AC087752.3, AC090115.1, AC090206.1, AC090229.1, AC090260.1, AC090360.1, AC090409.1, AC090409.2, AC090527.3, AC090559.2, AC090587.2, AC090607.5, AC090617.1, AC090630.1, AC090696.1, AC090826.2, AC090844.2, AC090912.1, AC090970.2, AC090983.1,
AC091045.1, AC091062.1, AC091096.1, AC091133.3, AC091212.1, AC091231.1, AC091271.1, AC091564.5, AC091564.6, AC091588.1, AC091614.1, AC091820.2, AC091962.1, AC091965.1, AC092059.1, AC092068.1, AC092069.1, AC092117.1, AC092119.2, AC092119.3, AC092120.1, AC092140.1, AC092142.2, AC092143.2, AC092171.2,
AC092171.4, AC092279.1, AC092295.1, AC092336.1, AC092337.1, AC092431.1, AC092468.1, AC092535.4, AC092611.2, AC092634.4, AC092687.2, AC092720.1, AC092807.3, AC092849.2, AC092941.2, AC092944.1, AC093010.2, AC093025.1, AC093074.1, AC093152.1, AC093158.1, AC093249.2, AC093424.1, AC093459.1, AC093484.2,
AC093503.1, AC093503.2, AC093512.1, AC093620.1, AC093627.3, AC093642.1, AC093702.1, AC093752.2, AC093904.1, AC093916.1, AC095057.2, AC096536.2, AC096577.1, AC096649.1, AC096666.1, AC096721.1, AC096920.1, AC096992.2, AC097358.2, AC097372.1, AC097381.3, AC097532.2, AC097639.1, AC097641.2, AC097724.1,
AC098479.1, AC098614.1, AC098828.2, AC098850.2, AC098934.4, AC099066.1, AC099343.2, AC099482.1, AC099508.1, AC099508.2, AC099521.1, AC099524.1, AC099541.1, AC099567.1, AC099676.1, AC099681.2, AC099684.3, AC099811.5, AC100763.1, AC100775.1, AC100778.2, AC100778.3, AC100781.1, AC100791.2, AC100791.3,
AC100793.2, AC100830.2, AC100835.1, AC100871.2, AC100872.2, AC103591.3, AC103702.1, AC103719.1, AC103724.3, AC103855.3, AC103876.1, AC103925.1, AC103952.1, AC104002.3, AC104123.1, AC104129.1, AC104187.1, AC104365.3, AC104389.5, AC104417.2, AC104461.1, AC104472.1, AC104506.1, AC104521.1, AC104534.1,
AC104564.2, AC104564.3, AC104564.4, AC104623.1, AC104640.1, AC104662.2, AC104984.1, AC104985.2, AC105094.2, AC105105.1, AC105137.2, AC105180.1, AC105219.2, AC105390.1, AC105935.1, AC106028.2, AC106028.4, AC106028.5, AC106037.2, AC106739.1, AC106789.1, AC106795.3, AC106820.4, AC106871.1, AC106874.1,
AC106886.3, AC106892.1, AC107373.2, AC107884.2, AC108002.1, AC108025.1, AC108063.1, AC108134.2, AC108134.3, AC108136.1, AC108142.1, AC108472.1, AC108488.1, AC108751.4, AC108752.1, AC108868.2, AC109322.1, AC109349.1, AC109462.2, AC109462.3, AC110058.1, AC110285.5, AC110285.6, AC110597.1, AC110769.1,
AC110769.2, AC111152.2, AC111170.1, AC112176.1, AC112187.3, AC112219.2, AC112220.2, AC112236.2, AC112693.3, AC112721.2, AC112907.1, AC112907.3, AC113189.1, AC113398.2, AC113615.1, AC114271.1, AC114341.1, AC114401.1, AC114488.3, AC114489.1, AC114730.1, AC114928.1, AC114956.1, AC114956.3, AC115618.1,
AC116021.1, AC116025.2, AC116036.2, AC116337.3, AC116348.3, AC116351.2, AC116366.1, AC117394.2, AC117473.1, AC117945.1, AC118553.1, AC118555.1, AC118658.1, AC118754.2, AC118755.2, AC119396.1, AC119403.1, AC119427.1, AC119677.1, AC120024.1, AC120042.1, AC120114.2, AC120498.10, AC120498.9, AC121338.1,
AC121338.2, AC121757.1, AC121761.2, AC122688.2, AC123595.2, AC123912.1, AC124067.1, AC124067.2, AC124067.4, AC124276.1, AC124283.1, AC124861.1, AC125494.1, AC125603.1, AC126175.2, AC126177.3, AC126696.1, AC126763.1, AC126773.6, AC127002.2, AC127024.2, AC127029.2, AC127496.6, AC127521.1, AC127522.1,
AC128687.2, AC128709.1, AC129510.2, AC130343.2, AC131212.1, AC131235.3, AC131934.1, AC132219.1, AC132872.1, AC132872.2, AC132872.3, AC133065.1, AC133550.3, AC133552.5, AC133919.1, AC134043.2, AC134349.1, AC134682.1, AC134772.1, AC135012.1, AC135012.2, AC135048.2, AC135048.3, AC135050.3, AC135050.5,
AC135178.4, AC135279.4, AC135371.1, AC135782.3, AC136475.5, AC136475.7, AC136475.9, AC137579.1, AC137590.2, AC137834.2, AC137936.1, AC138123.1, AC138207.4, AC138393.3, AC138466.1, AC139149.1, AC139493.2, AC139530.1, AC139887.1, AC140725.1, AC142472.1, AC144450.1, AC144831.1, AC144836.1, AC145124.1,
AC145207.2, AC145207.7, AC145285.2, AC145285.3, AC145285.6, AC147067.1, AC211433.2, AC211476.2, AC231533.1, AC233280.1, AC233701.1, AC233992.1, AC233992.3, AC239800.2, AC242426.2, AC242426.3, AC242842.1, AC243547.2, AC243571.2, AC243585.2, AC243773.1, AC243829.1, AC243960.1, AC243960.3, AC243967.3,
AC244250.1, AC244453.2, AC244517.9, AC245014.1, AC245014.3, AC245052.1, AC245100.1, AC245140.1, AC245140.2, AC245427.1, AC254629.1, AC254633.1, ACAA1, ACAA2, ACACA, ACACB, ACAD10, ACAD11, ACAD8, ACAD9, ACADL, ACADM, ACADS, ACADSB, ACADVL,
ACAN, ACAP1, ACAP2, ACAP3, ACAT1, ACAT2, ACBD3, ACBD4, ACBD5, ACBD7, ACCS, ACD, ACE, ACER2, ACER3, ACHE, ACIN1, ACKR1, ACKR2, ACKR3, ACLY, ACO1, ACO2, ACOT1, ACOT11,
ACOT12, ACOT13, ACOT2, ACOT6, ACOT7, ACOT8, ACOT9, ACOX1, ACOX2, ACOX3, ACOXL, ACOXL-AS1, ACP1, ACP2, ACP3, ACP5, ACP6, ACP7, ACRBP, ACSBG2, ACSF2, ACSF3, ACSL1, ACSL3, ACSL4,
ACSL5, ACSL6, ACSL6-AS1, ACSM1, ACSM3, ACSS1, ACSS2, ACSS3, ACTA2, ACTB, ACTBL2, ACTG1, ACTG1P25, ACTL10, ACTL6A, ACTL6B, ACTL8, ACTMAP, ACTN1, ACTN1-DT, ACTN2, ACTN3, ACTN4, ACTR10, ACTR1A,
ACTR1B, ACTR2, ACTR3, ACTR3B, ACTR3C, ACTR5, ACTR6, ACTR8, ACTRT3, ACVR1, ACVR1B, ACVR1C, ACVR2A, ACVR2B, ACVR2B-AS1, ACVRL1, ACY1, ACY3, ACYP1, ACYP2, AD000671.3, ADA, ADA2, ADAD2-AS1, ADAM10,
ADAM11, ADAM12, ADAM15, ADAM17, ADAM19, ADAM1B, ADAM21, ADAM22, ADAM23, ADAM28, ADAM29, ADAM30, ADAM32, ADAM33, ADAM3A, ADAM8, ADAM9, ADAMTS1, ADAMTS10, ADAMTS13, ADAMTS14, ADAMTS15, ADAMTS16, ADAMTS16-DT, ADAMTS17,
ADAMTS19, ADAMTS3, ADAMTS4, ADAMTS6, ADAMTS7, ADAMTS7P4, ADAMTS9, ADAMTS9-AS2, ADAMTSL1, ADAMTSL2, ADAMTSL3, ADAMTSL4, ADAMTSL5, ADAP1, ADAP2, ADAR, ADARB1, ADARB2, ADARB2-AS1, ADAT1, ADAT2, ADAT3, ADCK1, ADCK2, ADCK5,
ADCY1, ADCY10, ADCY2, ADCY3, ADCY4, ADCY5, ADCY6, ADCY6-DT, ADCY7, ADCY9, ADCYAP1, ADD1, ADD2, ADD3, ADD3-AS1, ADGB, ADGB-DT, ADGRA2, ADGRA3, ADGRA3P1, ADGRB2, ADGRB3, ADGRD1, ADGRD2, ADGRE1,
ADGRE2, ADGRE3, ADGRE5, ADGRF3, ADGRG1, ADGRG2, ADGRG3, ADGRG4, ADGRG5, ADGRG6, ADGRG7, ADGRL1, ADGRL1-AS1, ADGRL2, ADGRL3, ADGRL4, ADGRV1, ADH1B, ADH4, ADH5, ADHFE1, ADI1, ADIPOQ, ADIPOR1, ADIPOR2,
ADIRF, ADISSP, ADK, ADM, ADM2, ADM5, ADNP, ADNP-AS1, ADNP2, ADO, ADORA1, ADORA2A, ADORA2A-AS1, ADORA2B, ADORA3, ADPGK, ADPGK-AS1, ADPRH, ADPRHL1, ADPRM, ADPRS, ADRA1A, ADRA1B, ADRA1D, ADRA2A,
ADRA2B, ADRA2C, ADRB1, ADRM1, ADSL, ADSS1, ADSS2, ADTRP, AEBP1, AEBP2, AEN, AF038458.2, AF067845.5, AF106564.1, AF111167.1, AF124730.1, AF127936.1, AF129075.2, AF129408.1, AF131215.7, AF131216.4, AF186192.3, AF213884.3, AF241728.1, AFAP1,
AFAP1-AS1, AFAP1L1, AFAP1L2, AFDN, AFF1, AFF2, AFF3, AFF4, AFF4-DT, AFG1L, AFG2A, AFG2B, AFG3L1P, AFG3L2, AFMID, AFTPH, AGA, AGAP1, AGAP1-IT1, AGAP2, AGAP2-AS1, AGAP3, AGBL1, AGBL2, AGBL3,
AGBL4, AGBL4-AS1, AGBL5, AGBL5-AS1, AGER, AGFG1, AGFG2, AGGF1, AGGF1P6, AGK, AGK-DT, AGL, AGMAT, AGMO, AGO1, AGO2, AGO3, AGO4, AGPAT1, AGPAT2, AGPAT3, AGPAT4, AGPAT5, AGPS, AGPS-DT,
AGR2, AGR3, AGRN, AGT, AGTPBP1, AGTR1, AGTRAP, AGXT, AHCTF1, AHCY, AHCYL1, AHCYL2, AHCYP4, AHDC1, AHI1, AHI1-DT, AHNAK, AHNAK2, AHR, AHRR, AHSA1, AHSA2P, AHSG, AIDA, AIF1,
AIF1L, AIFM1, AIFM2, AIFM3, AIG1, AIM2, AIMP1, AIMP2, AIP, AIRE, AIRIM, AIRN, AJ003147.1, AJ003147.2, AJ009632.2, AJ239328.1, AJAP1, AJM1, AJUBA, AK1, AK2, AK3, AK3P3, AK4, AK5,
AK6, AK7, AK8, AK9, AKAP1, AKAP1-DT, AKAP10, AKAP11, AKAP12, AKAP13, AKAP17A, AKAP19, AKAP2, AKAP3, AKAP5, AKAP6, AKAP7, AKAP8, AKAP8L, AKAP9, AKIP1, AKIRIN1, AKIRIN2, AKNA, AKNAD1,
AKR1A1, AKR1B1, AKR1B10, AKR1C7P, AKR1D1, AKR1E2, AKR7A2, AKR7L, AKT1, AKT1S1, AKT2, AKT3, AKTIP, AL008635.1, AL008718.2, AL008723.1, AL008733.1, AL009181.1, AL020996.1, AL020997.2, AL021408.1, AL021578.1, AL021707.8, AL021878.2, AL022157.1,
AL022310.1, AL022313.2, AL022322.1, AL023803.3, AL023806.1, AL023881.1, AL031123.2, AL031432.3, AL031600.3, AL031658.2, AL031665.2, AL031667.3, AL031687.1, AL031710.2, AL031767.1, AL031848.1, AL031848.2, AL033504.1, AL033528.2, AL034349.1, AL034397.2, AL034428.1, AL034548.1, AL035404.2, AL035420.3,
AL035427.1, AL035701.1, AL049569.1, AL049594.1, AL049597.2, AL049612.1, AL049629.1, AL049775.3, AL049780.2, AL049795.2, AL049796.1, AL049840.4, AL049840.6, AL049870.3, AL050403.2, AL078587.1, AL080276.2, AL109614.1, AL109811.4, AL109933.1, AL109935.1, AL109936.2, AL109945.1, AL109976.1, AL117328.2,
AL117332.1, AL117335.1, AL117379.1, AL118505.1, AL118522.1, AL118558.3, AL121672.3, AL121759.2, AL121761.1, AL121782.1, AL121790.2, AL121820.2, AL121829.2, AL121845.4, AL121890.3, AL121892.1, AL121894.2, AL121906.1, AL121929.1, AL121929.2, AL121985.1, AL122008.1, AL122125.1, AL132642.1, AL132711.1,
AL132712.1, AL132712.2, AL132765.2, AL132857.1, AL133255.1, AL133268.3, AL133297.1, AL133330.1, AL133343.1, AL133396.2, AL133467.2, AL133499.1, AL133551.1, AL135746.1, AL135787.1, AL135818.1, AL135818.2, AL135905.1, AL135960.1, AL136090.1, AL136115.2, AL136131.2, AL136131.3, AL136141.1, AL136172.1,
AL136301.1, AL136307.1, AL136309.4, AL136322.1, AL136361.1, AL136368.1, AL136982.7, AL136985.1, AL136985.2, AL137009.1, AL137027.1, AL137060.3, AL137244.1, AL137779.1, AL137784.2, AL137796.1, AL137798.1, AL137802.2, AL137856.1, AL138733.2, AL138760.1, AL138762.1, AL138767.1, AL138831.1, AL138831.2,
AL138885.2, AL138895.1, AL138900.1, AL138966.2, AL138995.1, AL139021.1, AL139035.1, AL139099.4, AL139193.1, AL139246.1, AL139246.5, AL139287.1, AL139288.1, AL139383.1, AL139384.2, AL139412.1, AL139420.2, AL139424.1, AL157392.3, AL157400.5, AL157414.1, AL157762.1, AL157813.1, AL157888.1, AL157904.1,
AL158032.2, AL158055.1, AL158151.3, AL158151.4, AL158152.2, AL158207.2, AL158211.2, AL158211.3, AL158817.1, AL158832.1, AL158835.2, AL158847.1, AL160006.1, AL160291.1, AL160313.1, AL160408.3, AL160411.1, AL161640.1, AL161645.1, AL161668.4, AL161669.1, AL161669.3, AL161729.1, AL161729.2, AL161756.1,
AL161772.1, AL161785.3, AL161937.1, AL161938.1, AL162171.1, AL162258.2, AL162274.1, AL162274.2, AL162311.3, AL162386.2, AL162400.1, AL162497.1, AL162595.2, AL162713.1, AL162727.1, AL163953.1, AL352984.1, AL353600.1, AL353622.2, AL353708.1, AL353708.3, AL353771.1, AL353801.3, AL353803.2, AL353803.4,
AL354707.1, AL354811.1, AL354861.2, AL354861.3, AL354892.1, AL354919.1, AL354919.2, AL355001.2, AL355075.2, AL355075.3, AL355075.4, AL355112.1, AL355297.2, AL355303.1, AL355472.2, AL355483.1, AL355490.2, AL355578.1, AL355803.1, AL355870.1, AL356019.1, AL356309.1, AL356310.1, AL356441.1, AL356488.2,
AL356489.1, AL356652.1, AL356859.1, AL357033.3, AL357078.1, AL357127.1, AL357140.2, AL357314.1, AL357518.1, AL357673.2, AL358075.1, AL358472.4, AL358473.1, AL358613.2, AL358790.1, AL358933.1, AL359182.1, AL359237.1, AL359258.1, AL359258.2, AL359317.1, AL359397.1, AL359710.1, AL359711.2, AL359764.1,
AL359771.1, AL359851.1, AL359878.1, AL359881.3, AL360012.1, AL360093.1, AL360182.2, AL360268.1, AL365273.1, AL365295.1, AL365356.4, AL365436.2, AL390066.1, AL390254.1, AL390294.1, AL390774.2, AL390816.1, AL390860.1, AL390866.1, AL391069.3, AL391095.1, AL391421.1, AL391834.1, AL392046.1, AL392086.1,
AL392089.1, AL392172.1, AL442128.2, AL445123.1, AL445228.1, AL445471.2, AL445490.1, AL445645.1, AL445647.1, AL445685.1, AL449266.1, AL449423.1, AL450313.1, AL450344.1, AL450344.3, AL450468.1, AL450468.2, AL450992.1, AL451007.2, AL451049.1, AL451074.5, AL451081.1, AL451085.1, AL451137.2, AL499627.1,
AL499627.2, AL512288.1, AL512380.2, AL512488.1, AL512506.1, AL512598.1, AL512604.3, AL512625.2, AL513165.1, AL513211.1, AL513285.1, AL513314.1, AL513320.1, AL513327.1, AL513327.3, AL513348.1, AL583722.2, AL583722.4, AL583839.1, AL589642.2, AL589843.1, AL590133.1, AL590385.1, AL590666.3, AL590705.1,
AL590714.1, AL590787.1, AL591167.1, AL591212.1, AL591643.1, AL591845.1, AL591895.1, AL592071.1, AL592146.1, AL592166.1, AL592211.1, AL592295.4, AL592424.1, AL592435.2, AL592464.2, AL592494.2, AL596087.3, AL596094.1, AL596442.2, AL606491.1, AL606970.1, AL627171.1, AL645608.1, AL645608.2, AL645608.4,
AL645608.7, AL645608.8, AL645924.1, AL645939.4, AL645941.1, AL662844.4, AL662889.1, AL663074.1, AL669970.2, AL672277.1, AL691403.2, AL691420.1, AL691432.2, AL691482.3, AL713866.1, AL731568.1, AL731577.2, AL731684.1, AL732314.6, AL807740.1, AL844908.2, AL928654.2, ALAD, ALAS1, ALB,
ALCAM, ALDH16A1, ALDH18A1, ALDH1A1, ALDH1A2, ALDH1A3, ALDH1A3-AS1, ALDH1B1, ALDH1L1, ALDH1L1-AS2, ALDH1L2, ALDH2, ALDH3A1, ALDH3A2, ALDH3B1, ALDH3B2, ALDH4A1, ALDH5A1, ALDH6A1, ALDH7A1, ALDH9A1, ALDOA, ALDOC, ALG1, ALG10,
ALG10B, ALG11, ALG12, ALG13, ALG14, ALG1L2, ALG1L5P, ALG1L9P, ALG2, ALG3, ALG5, ALG6, ALG8, ALG9, ALK, ALKAL1, ALKAL2, ALKBH1, ALKBH2, ALKBH3, ALKBH4, ALKBH5, ALKBH6, ALKBH7, ALKBH8,
ALMS1, ALOX12B, ALOX12P2, ALOX15, ALOX5, ALOX5AP, ALOXE3, ALPK1, ALPK2, ALPK2-AS1, ALPL, ALS2, ALS2CL, ALX4, ALYREF, AMACR, AMBP, AMBRA1, AMD1, AMDHD1, AMDHD2, AMER1, AMER3, AMFR, AMIGO1,
AMIGO2, AMIGO3, AMMECR1, AMMECR1L, AMN, AMN1, AMN1-AS1, AMOT, AMOTL1, AMOTL2, AMPD1, AMPD2, AMPD3, AMT, AMZ1, AMZ2, AMZ2P1, ANAPC1, ANAPC10, ANAPC11, ANAPC13, ANAPC15, ANAPC16, ANAPC2, ANAPC4,
ANAPC5, ANAPC7, ANG, ANGEL1, ANGEL2, ANGPT1, ANGPT2, ANGPTL1, ANGPTL2, ANGPTL4, ANGPTL6, ANGPTL8, ANHX, ANK1, ANK2, ANK3, ANKAR, ANKDD1A, ANKDD1B, ANKEF1, ANKFN1, ANKFY1, ANKH, ANKHD1, ANKHD1-DT,
ANKHD1-EIF4EBP3, ANKIB1, ANKK1, ANKLE1, ANKLE2, ANKMY1, ANKMY2, ANKRA2, ANKRD1, ANKRD10, ANKRD11, ANKRD11-AS2, ANKRD12, ANKRD13A, ANKRD13B, ANKRD13C, ANKRD13C-DT, ANKRD13D, ANKRD16, ANKRD17, ANKRD17-DT, ANKRD18B, ANKRD19P, ANKRD2, ANKRD20A1,
ANKRD20A11P, ANKRD20A18P, ANKRD20A3P, ANKRD20A5P, ANKRD20A8P, ANKRD22, ANKRD23, ANKRD24, ANKRD26, ANKRD26P3, ANKRD27, ANKRD28, ANKRD30A, ANKRD30B, ANKRD31, ANKRD33B, ANKRD33BP1, ANKRD34A, ANKRD34B, ANKRD35, ANKRD36, ANKRD36B, ANKRD36BP2, ANKRD36C, ANKRD37,
ANKRD39, ANKRD40, ANKRD40CL, ANKRD42, ANKRD42-DT, ANKRD44, ANKRD46, ANKRD49, ANKRD50, ANKRD52, ANKRD53, ANKRD54, ANKRD55, ANKRD55-AS1, ANKRD6, ANKRD63, ANKRD9, ANKS1A, ANKS1B, ANKS3, ANKS4B, ANKS6, ANKUB1, ANKZF1, ANLN,
ANO1, ANO10, ANO2, ANO6, ANO7, ANO8, ANO9, ANP32A, ANP32AP1, ANP32B, ANP32E, ANPEP, ANTKMT, ANTXR1, ANTXR2, ANXA1, ANXA11, ANXA2, ANXA2R, ANXA2R-AS1, ANXA3, ANXA4, ANXA5, ANXA6, ANXA7,
ANXA9, AOAH, AOAH-IT1, AOC3, AOC4P, AOPEP, AOX1, AP000240.1, AP000282.1, AP000347.2, AP000350.5, AP000355.1, AP000474.1, AP000547.3, AP000640.1, AP000692.2, AP000697.1, AP000757.2, AP000769.2, AP000781.1, AP000842.1, AP000892.1, AP000894.3, AP000894.4, AP000911.1,
AP000936.1, AP001046.1, AP001062.1, AP001062.2, AP001062.3, AP001099.1, AP001107.2, AP001107.3, AP001107.5, AP001107.6, AP001160.2, AP001160.3, AP001172.2, AP001178.1, AP001180.2, AP001189.5, AP001267.1, AP001267.2, AP001267.4, AP001269.4, AP001363.2, AP001372.1, AP001412.1, AP001432.1, AP001437.1,
AP001453.1, AP001469.2, AP001469.3, AP001476.2, AP001496.2, AP001619.1, AP001625.2, AP001781.1, AP001922.6, AP001972.4, AP002478.2, AP002761.2, AP002761.4, AP002770.1, AP002815.1, AP002840.1, AP002856.3, AP002893.1, AP003064.2, AP003068.1, AP003068.3, AP003071.1, AP003086.2, AP003100.1, AP003119.1,
AP003119.3, AP003128.1, AP003306.2, AP003354.1, AP003354.2, AP003396.3, AP003419.2, AP003419.3, AP003559.1, AP003680.1, AP004609.1, AP004609.3, AP005137.2, AP005262.2, AP005264.1, AP005264.4, AP005273.1, AP005329.3, AP005432.1, AP005432.2, AP005901.2, AP006219.1, AP006287.2, AP006547.1, AP006587.1
